Disease: congenital dyserythropoietic anemia type Ia
Species: Homo sapiens
Database: Alliance of Genome Resources disease annotations
Description: A congenital dyserythropoietic anemia type I that has material basis in homozygous or compound heterozygous mutation in the CDAN1 gene on chromosome 15q15.2.
Identifier: DOID:0111398
Synonyms: ANEMIA, CONGENITAL DYSERYTHROPOIETIC, TYPE 1A; CDA Ia; CDAN1A; CDAN1-RELATED CONDITION; CDA type Ia
Parent terms: is a autosomal recessive disease; is a congenital dyserythropoietic anemia type I
Evidence codes: IAGP association of genotype and phenotype

Associated genes (1):
- CDAN1 (codanin 1): implicated, IAGP PMID:12434312; IAGP PMID:16754775; IAGP PMID:15543010; 2 more
